PMC3607232-mmc3.xlsx-a RUNX1 SEM MLLN AF4C H3K79Me-x 2 RUNX1
Homo sapiens, Enrichr library Rummagene transcription factors

Study: PMC3607232
Set type: gene sets mined from supplementary tables of open-access papers
Resource: https://rummagene.com/

Genes (170):
AASDHPPT, ABCC1, AFDN, ALKBH1, ANP32A, ANP32CP, ARHGAP17, ARHGEF6, ARPP21, ARRDC3, ASPH, ASPM, ATG16L1, BAHCC1, BRCC3, BTAF1, CASP4, CASP5, CCNB2, CCNG1, CCNJ, CD96, CD99, CDK1, CDKAL1,
CENPA, CENPV, CHD1, CHORDC1, CMC4, CMSS1, CRLF3, CTDNEP1, CYCS, DCUN1D1, DCUN1D5, DERA, DLGAP5, DPH5, DPM1, DYNLRB1, EAF2, EIF3E, EIF4H, FGFR1OP2, FILIP1L, FIP1L1, FOXK2, GLA, GNB4,
GNPAT, GOLGA4, GORAB, GPATCH8, GUF1, H2AC18, H2AC19, HNRNPH2, IBTK, IFT80, ILF2, INTS13, INTS2, IQCB1, ITM2B, JMY, KBTBD3, LPAR6, LRRK1, MAGOHB, MCL1, MCM10, MED17, MED28, MED30,
METAP2, MITD1, MOCS3, MRPL30, MTCP1, MTRF1L, NBAS, NCK2, NEMF, NOAZFP, NOC3L, NONO, NSMCE4A, NUDT21, OGFOD1, ORC1, ORC2, ORC3, ORC6, PCDHGA12, PCDHGC3, PCDHGC5, PCLAF, PIK3C3, PIK3R1,
POLR1F, PPFIBP1, PPTC7, PRPS1, PSMA6, PSMD14, PSPC1, PTPRR, PUDP, QRSL1, RAB21, RAB30, RAP1A, RB1CC1, RBM17, RBM26, RBMX, RECK, RNF13, RPF2, RPL24, RPL38, RPN1, RPS27, RPS4X,
RTN4IP1, RWDD4, SACK1D, SCAF11, SCLT1, SFMBT1, SLC9B2, SLIRP, SLK, SMC4, SNX13, SOCS6, SPECC1L, SPTSSA, SREK1, SREK1IP1, SRSF11, SRSF2, SRSF3, SRSF4, SRSF8, TAF1A, TARBP1, TASOR2, TASP1,
TMEM184C, TOB1, TRABD, TRAF3, TRAF7, TRAPPC8, TRMT11, TYW5, UBE2E3, WDR26, WIPF1, YLPM1, ZC3H7B, ZFAND1, ZKSCAN3, ZKSCAN4, ZMYND11, ZNF420, ZNF689, ZNF770
